Organism: Homo sapiens
Source: MSigDB 2026.2.Hs, GO biological process

Members (43):
- AP3D1 (adaptor related protein complex 3 subunit delta 1)
- AP3M1 (adaptor related protein complex 3 subunit mu 1)
- AP4M1 (adaptor related protein complex 4 subunit mu 1)
- ATG14 (autophagy related 14)
- BECN1 (beclin 1)
- CLU (clusterin)
- GCC2 (GRIP and coiled-coil domain containing 2)
- GGA3 (golgi associated, gamma adaptin ear containing, ARF binding protein 3)
- GNPTAB (N-acetylglucosamine-1-phosphate transferase subunits alpha and beta)
- GNPTG (N-acetylglucosamine-1-phosphate transferase subunit gamma)
- HGS (hepatocyte growth factor-regulated tyrosine kinase substrate)
- HSPA8 (heat shock protein family A (Hsp70) member 8)
- IGF2R (insulin like growth factor 2 receptor)
- IRGM (immunity related GTPase M)
- LAMP2 (lysosome associated membrane protein 2)
- LAPTM5 (lysosomal protein transmembrane 5)
- M6PR (mannose-6-phosphate receptor, cation dependent)
- MON1A (MON1 vesicular trafficking associated A)
- MON1B (MON1 vesicular trafficking associated B)
- MON2 (MON2 regulator of endosome-to-Golgi trafficking)
- NAGPA (N-acetylglucosamine-1-phosphodiester alpha-N-acetylglucosaminidase)
- NBR1 (NBR1 autophagy cargo receptor)
- NCOA4 (nuclear receptor coactivator 4)
- NEDD4 (NEDD4 E3 ubiquitin protein ligase)
- PIK3C3 (phosphatidylinositol 3-kinase catalytic subunit type 3)
- PIK3R4 (phosphoinositide-3-kinase regulatory subunit 4)
- RAB7A (RAB7A, member RAS oncogene family)
- SCARB2 (scavenger receptor class B member 2)
- SMURF1 (SMAD specific E3 ubiquitin protein ligase 1)
- SNX16 (sorting nexin 16)
- SORL1 (sortilin related receptor 1)
- SQSTM1 (sequestosome 1)
- VPS37A (VPS37A subunit of ESCRT-I)
- VPS37B (VPS37B subunit of ESCRT-I)
- VPS37C (VPS37C subunit of ESCRT-I)
- VPS37D (VPS37D subunit of ESCRT-I)
- VPS41 (VPS41 subunit of HOPS complex)
- VPS4A (vacuolar protein sorting 4 homolog A)
- VPS53 (VPS53 subunit of GARP complex)
- VPS54 (VPS54 subunit of GARP complex)
- VPS8 (VPS8 subunit of CORVET complex)
- WASH3P (WASP family homolog 3, pseudogene)
- ZFYVE16 (zinc finger FYVE-type containing 16)

Gene set: GOBP_PROTEIN_TARGETING_TO_VACUOLE
protein targeting to vacuole
Exact source: GO:0006623
